Gene list: DULOXETINE
Species: Homo sapiens
Database: Enrichr library DGIdb Drug Targets 2024
Set type: protein targets of a drug or compound
Resource: https://dgidb.org/

Genes (17):
- ATP10A (ATPase phospholipid transporting 10A (putative))
- NRXN1 (neurexin 1)
- DRD3 (dopamine receptor D3)
- KMT2E (lysine methyltransferase 2E (inactive))
- SLC6A4 (solute carrier family 6 member 4)
- ANO2 (anoctamin 2)
- FCN2 (ficolin 2)
- SLC6A2 (solute carrier family 6 member 2)
- HTR7 (5-hydroxytryptamine receptor 7)
- NCAM1 (neural cell adhesion molecule 1)
- TREML4 (triggering receptor expressed on myeloid cells like 4)
- IL6 (interleukin 6)
- MIEF2 (mitochondrial elongation factor 2)
- INVS (inversin)
- ZNF385D (zinc finger protein 385D)
- TEX10 (testis expressed 10)
- GMNN (geminin DNA replication inhibitor)
